Set: MP_ABNORMAL_SKIN_PHYSIOLOGY
Species: Mus musculus
Database: MSigDB 2026.2.Mm, Mammalian Phenotype Ontology
Description: any functional anomaly of the membranous protective covering of the body
Exact source: MP:0005501

Members (292):
Abca12, Abcg2, Abhd5, Acer1, Ackr2, Adam17, Adam9, Adamts17, Adamts2, Adm, Ahr, Aldh18a1, Aldh3a2, Alox12, Alox12b, Alox15, Aloxe3, Arih2, Arl6ip5, Aspn, Atp7a, Baiap2, Bcl11b, Blmh, Brca1,
C9orf72, Cacna1c, Card11, Card14, Casp14, Casp3, Cd109, Cd151, Cd44, Cd47, Cdh5, Cdkn1a, Cdkn1b, Cdkn2a, Cebpb, Cers3, Chst14, Chuk, Cldn1, Clec10a, Clec1b, Clic4, Clpp, Cmtm4, Col14a1,
Col17a1, Col1a1, Col3a1, Col5a1, Col5a2, Col6a5, Cst6, Ctnna1, Ctse, Ctsl, Cyld, Cyp26b1, Cyp27b1, Cyp4f39, Cysltr2, Dact2, Dcn, Ddb2, Dgat2, Dgkd, Diaph1, Dpt, Dsc1, Dse, Dsg2,
Dsg3, Dsg4, E2f1, Elovl1, Elovl3, Elovl4, Entpd3, Eppk1, Eps15, Ercc2, Ercc5, Ercc6, Ercc8, Ereg, Esr2, F2rl1, F5, Fabp5, Fads2, Fasl, Fbn1, Fech, Fermt1, Fga, Fgl1,
Fgr, Flg, Foxo3, Foxp3, Fto, Gab1, Gadd45a, Gata1, Gba1, Gja1, Gpx8, Grhl3, Gsdma3, Gt(ROSA)26Sor, Hic1, Hmgn1, Hspg2, Ifih1, Ifng, Ifnk, Ift27, Ikbkg, Il17c, Il17ra, Il17re,
Il1rn, Il31, Il36rn, Il4, Ilk, Irf2, Irf6, Itga2, Itgb1, Itgb2, Itgb3, Itgb4, Itih5, Jak1, Jdp2, Jup, Kcnt1, Kdf1, Kitl, Klf10, Klf4, Klk6, Kprp, Krt1, Krt10,
Krt14, Krt16, Krt2, Krt76, Krt9, Lamc2, Lgals7, Lgr4, Loricrin, Lox, Lrig1, Ltbp4, Ltc4s, Lum, Map3k6, Mc1r, Mefv, Mia3, Mir205, Mir21a, Mirc35hg, Mme, Mpzl3, Mrgprx1, Mta2,
Naaa, Ndfip1, Nfkbia, Nfkbiz, Nin, Nipal4, Nlrp3, Nos2, Nsmaf, Ogn, Ovol1, P3h3, P3h4, Paqr3, Pdgfrb, Pkp1, Pkp3, Pla1a, Pla2g4e, Plcg2, Plec, Plg, Plgrkt, Pnpla1, Polb,
Polh, Ppard, Ppib, Ppm1a, Ppp1r13l, Prdx1, Prnp, Prss8, Psmb10, Pstpip2, Ptges3, Ptpn6, Rag1, Rag2, Ramp2, Rarg, Rassf9, Rel, Relb, Rhbdf2, Ripk4, Ro60, Robo4, Sav1, Sbsn,
Scara5, Scarf1, Scd1, Scd2, Scn11a, Scn9a, Sdr9c7, Selp, Sfn, Sgpp1, Sh3bp2, Sharpin, Shh, Slc27a4, Slc30a4, Slc33a1, Slc35e1, Slurp1, Slurp2, Smad3, Snap29, Snx11, Socs1, Spink5, St14,
Stard7, Stat5b, Stat6, Tac2, Tax1bp1, Tbk1, Tgfb1, Tgm1, Tgm3, Thbs1, Thbs2, Tincr, Tinf2, Tmem79, Tmprss11f, Tmprss13, Tnf, Tnfrsf1a, Tnxb, Tom1l2, Top3b, Traf3ip2, Treml1, Trex1, Trex2,
Trim21, Trp53, Trp63, Trpv1, Trpv3, Trpv4, Tuft1, Tyr, Uros, Vdr, Wdr1, Wdr48, Xpc, Zdhhc2, Zdhhc21, Zfp36, Zfp750
